phagocytic vesicle membrane (GO:0030670)
Homo sapiens, miEAA, GO Annotations indirect mature

microRNAs (756):
hsa-miR-30a-3p, hsa-miR-33b-5p, hsa-miR-4505, hsa-miR-19a-3p, hsa-miR-4732-5p, hsa-miR-4699-5p, hsa-miR-10b-5p, hsa-miR-142-5p, hsa-miR-513c-3p, hsa-miR-6833-3p, hsa-miR-6775-3p, hsa-miR-4755-3p, hsa-miR-4495, hsa-miR-655-3p, hsa-miR-6876-3p, hsa-miR-1295b-5p, hsa-miR-5787, hsa-miR-1910-5p, hsa-miR-20b-3p, hsa-miR-4668-5p, hsa-miR-650, hsa-miR-3130-3p, hsa-miR-1283, hsa-miR-204-5p, hsa-miR-17-5p,
hsa-miR-548s, hsa-miR-5698, hsa-miR-6832-5p, hsa-miR-6735-5p, hsa-miR-4709-3p, hsa-miR-515-5p, hsa-miR-504-3p, hsa-miR-597-3p, hsa-miR-378a-5p, hsa-miR-6795-3p, hsa-miR-568, hsa-miR-4518, hsa-miR-6742-3p, hsa-miR-186-3p, hsa-miR-103a-3p, hsa-miR-4701-3p, hsa-miR-375-3p, hsa-miR-6873-5p, hsa-miR-3672, hsa-miR-7113-3p, hsa-miR-8060, hsa-miR-661, hsa-miR-29b-2-5p, hsa-miR-1226-3p, hsa-miR-4476,
hsa-miR-326, hsa-miR-495-3p, hsa-miR-6849-3p, hsa-miR-4756-5p, hsa-miR-16-5p, hsa-miR-6824-3p, hsa-miR-3609, hsa-miR-4277, hsa-miR-4733-5p, hsa-miR-4695-5p, hsa-miR-6824-5p, hsa-miR-4510, hsa-miR-4749-5p, hsa-miR-4656, hsa-miR-939-3p, hsa-miR-6133, hsa-miR-7113-5p, hsa-miR-30a-5p, hsa-miR-619-3p, hsa-miR-6859-5p, hsa-miR-30e-5p, hsa-miR-665, hsa-miR-100-5p, hsa-miR-2278, hsa-miR-374c-5p,
hsa-miR-128-1-5p, hsa-miR-885-5p, hsa-miR-372-3p, hsa-miR-5186, hsa-miR-548an, hsa-miR-222-5p, hsa-miR-6129, hsa-miR-646, hsa-miR-6853-5p, hsa-miR-6733-5p, hsa-miR-203a-5p, hsa-miR-302a-3p, hsa-miR-6838-3p, hsa-miR-3926, hsa-miR-6754-3p, hsa-miR-4530, hsa-miR-6881-5p, hsa-miR-6811-3p, hsa-miR-148a-3p, hsa-miR-3187-5p, hsa-miR-139-3p, hsa-miR-152-3p, hsa-miR-29a-5p, hsa-miR-6792-5p, hsa-miR-3675-3p,
hsa-miR-605-3p, hsa-miR-3916, hsa-miR-519d-5p, hsa-miR-4685-5p, hsa-miR-339-5p, hsa-miR-4789-3p, hsa-let-7a-5p, hsa-miR-18a-3p, hsa-miR-4314, hsa-miR-802, hsa-miR-454-3p, hsa-miR-6861-5p, hsa-miR-4763-3p, hsa-miR-6783-5p, hsa-miR-6748-5p, hsa-miR-1299, hsa-miR-548q, hsa-miR-5010-3p, hsa-miR-376a-3p, hsa-miR-4753-3p, hsa-miR-3175, hsa-miR-6889-5p, hsa-miR-2110, hsa-miR-548ao-3p, hsa-miR-1908-3p,
hsa-miR-1290, hsa-miR-6808-5p, hsa-miR-365a-3p, hsa-miR-766-5p, hsa-miR-3141, hsa-miR-335-5p, hsa-miR-4678, hsa-miR-6887-3p, hsa-miR-1286, hsa-miR-96-3p, hsa-miR-1343-3p, hsa-miR-4741, hsa-miR-676-3p, hsa-miR-4728-5p, hsa-miR-634, hsa-miR-6892-3p, hsa-miR-3614-3p, hsa-miR-1248, hsa-miR-6731-5p, hsa-miR-663a, hsa-miR-20a-5p, hsa-miR-4693-3p, hsa-miR-26a-5p, hsa-miR-520g-3p, hsa-miR-4468,
hsa-miR-338-3p, hsa-miR-940, hsa-miR-6770-5p, hsa-miR-3129-5p, hsa-miR-4302, hsa-miR-302e, hsa-miR-302d-3p, hsa-miR-548az-5p, hsa-miR-1247-3p, hsa-miR-6506-5p, hsa-miR-4446-5p, hsa-miR-4726-3p, hsa-miR-628-5p, hsa-miR-2276-5p, hsa-miR-4458, hsa-miR-3606-3p, hsa-miR-4524a-3p, hsa-miR-548ae-3p, hsa-miR-6893-5p, hsa-miR-509-3p, hsa-miR-1468-3p, hsa-miR-7847-3p, hsa-miR-519d-3p, hsa-miR-509-5p, hsa-miR-3074-5p,
hsa-miR-383-3p, hsa-miR-618, hsa-miR-3127-3p, hsa-miR-30d-3p, hsa-miR-421, hsa-miR-6826-3p, hsa-miR-765, hsa-miR-6835-5p, hsa-miR-548aa, hsa-miR-6764-5p, hsa-miR-4469, hsa-miR-548c-3p, hsa-miR-5581-5p, hsa-miR-4316, hsa-miR-21-5p, hsa-miR-3160-3p, hsa-miR-5700, hsa-miR-1252-3p, hsa-miR-379-3p, hsa-miR-1321, hsa-miR-129-5p, hsa-miR-101-5p, hsa-miR-548j-3p, hsa-miR-98-5p, hsa-miR-7-5p,
hsa-miR-6782-5p, hsa-miR-4632-5p, hsa-miR-449b-3p, hsa-miR-32-5p, hsa-miR-132-3p, hsa-miR-4691-3p, hsa-miR-193b-3p, hsa-miR-106b-5p, hsa-miR-106a-5p, hsa-miR-3153, hsa-miR-297, hsa-miR-33a-5p, hsa-miR-6863, hsa-miR-4761-3p, hsa-miR-4428, hsa-miR-302f, hsa-miR-6867-5p, hsa-miR-5089-5p, hsa-miR-223-5p, hsa-miR-4704-5p, hsa-miR-130b-3p, hsa-miR-4690-3p, hsa-miR-4295, hsa-miR-5011-5p, hsa-miR-4263,
hsa-miR-4665-5p, hsa-miR-4436b-3p, hsa-miR-6722-3p, hsa-miR-6890-3p, hsa-miR-6504-3p, hsa-miR-4697-3p, hsa-miR-382-5p, hsa-miR-3151-5p, hsa-miR-4768-3p, hsa-miR-95-5p, hsa-miR-3529-3p, hsa-miR-3620-3p, hsa-miR-6771-5p, hsa-miR-302a-5p, hsa-miR-3910, hsa-miR-4660, hsa-miR-152-5p, hsa-miR-370-3p, hsa-miR-4804-3p, hsa-miR-4778-5p, hsa-miR-4305, hsa-miR-24-3p, hsa-miR-3167, hsa-miR-5047, hsa-miR-365b-3p,
hsa-miR-302b-3p, hsa-miR-1225-3p, hsa-miR-584-3p, hsa-miR-1827, hsa-miR-3652, hsa-miR-5001-5p, hsa-miR-6088, hsa-miR-6822-3p, hsa-miR-542-5p, hsa-miR-299-3p, hsa-miR-4433a-5p, hsa-miR-5588-3p, hsa-miR-567, hsa-miR-3124-5p, hsa-miR-6126, hsa-miR-124-3p, hsa-miR-1267, hsa-miR-6837-3p, hsa-miR-4703-5p, hsa-miR-6124, hsa-miR-548t-3p, hsa-miR-181a-5p, hsa-miR-516b-5p, hsa-miR-6787-5p, hsa-miR-3929,
hsa-miR-493-5p, hsa-miR-4769-3p, hsa-miR-6750-5p, hsa-miR-4537, hsa-miR-30e-3p, hsa-miR-19b-3p, hsa-miR-4643, hsa-miR-6130, hsa-miR-4433b-5p, hsa-miR-6756-3p, hsa-miR-5706, hsa-miR-5091, hsa-miR-30b-5p, hsa-miR-3191-5p, hsa-miR-10a-5p, hsa-miR-760, hsa-miR-4706, hsa-miR-6778-3p, hsa-miR-6739-5p, hsa-miR-4287, hsa-miR-509-3-5p, hsa-miR-6769b-3p, hsa-miR-1587, hsa-miR-4708-5p, hsa-miR-6738-5p,
hsa-miR-548aq-3p, hsa-miR-8089, hsa-miR-4763-5p, hsa-miR-3674, hsa-miR-5681a, hsa-miR-219b-3p, hsa-miR-5010-5p, hsa-miR-155-5p, hsa-miR-593-3p, hsa-miR-642a-5p, hsa-miR-6773-3p, hsa-miR-1304-3p, hsa-miR-101-3p, hsa-miR-192-5p, hsa-miR-373-3p, hsa-miR-637, hsa-miR-4802-3p, hsa-miR-4782-5p, hsa-miR-5684, hsa-miR-4726-5p, hsa-miR-3177-3p, hsa-miR-6879-3p, hsa-miR-512-5p, hsa-miR-6891-5p, hsa-miR-6512-3p,
hsa-miR-4768-5p, hsa-miR-3135b, hsa-miR-6867-3p, hsa-miR-15a-5p, hsa-miR-6817-5p, hsa-miR-6797-5p, hsa-let-7f-5p, hsa-miR-148b-3p, hsa-miR-6733-3p, hsa-miR-626, hsa-miR-195-3p, hsa-miR-654-5p, hsa-miR-466, hsa-miR-4327, hsa-miR-1306-5p, hsa-miR-6785-5p, hsa-miR-6829-5p, hsa-miR-491-3p, hsa-miR-3125, hsa-miR-4525, hsa-miR-6516-5p, hsa-miR-1910-3p, hsa-miR-1282, hsa-miR-330-3p, hsa-miR-455-3p,
hsa-miR-520a-3p, hsa-miR-6809-3p, hsa-miR-548l, hsa-let-7c-5p, hsa-miR-20a-3p, hsa-miR-92b-3p, hsa-miR-4787-5p, hsa-miR-3662, hsa-miR-4685-3p, hsa-miR-4778-3p, hsa-miR-1200, hsa-miR-4720-3p, hsa-miR-6822-5p, hsa-miR-5690, hsa-miR-188-3p, hsa-miR-93-5p, hsa-miR-4779, hsa-miR-4640-5p, hsa-miR-7111-5p, hsa-miR-3173-3p, hsa-miR-182-5p, hsa-miR-6759-5p, hsa-miR-6830-5p, hsa-miR-199a-3p, hsa-miR-550b-2-5p,
hsa-miR-2861, hsa-miR-367-5p, hsa-miR-4793-5p, hsa-miR-3179, hsa-miR-6848-5p, hsa-miR-513a-3p, hsa-miR-1245b-3p, hsa-miR-5197-3p, hsa-miR-501-3p, hsa-miR-3612, hsa-miR-296-3p, hsa-miR-651-3p, hsa-miR-3714, hsa-miR-324-3p, hsa-miR-548aj-3p, hsa-miR-6086, hsa-miR-3646, hsa-miR-6854-5p, hsa-miR-1246, hsa-miR-6878-5p, hsa-miR-5694, hsa-miR-3942-3p, hsa-miR-519c-3p, hsa-miR-519e-5p, hsa-miR-200b-3p,
hsa-miR-1915-3p, hsa-miR-3178, hsa-miR-224-3p, hsa-miR-619-5p, hsa-miR-3614-5p, hsa-miR-4670-3p, hsa-miR-4498, hsa-miR-4492, hsa-miR-4651, hsa-miR-5006-3p, hsa-miR-6857-5p, hsa-miR-8057, hsa-miR-510-5p, hsa-miR-519a-3p, hsa-miR-6764-3p, hsa-miR-4270, hsa-miR-328-3p, hsa-miR-4754, hsa-miR-548ao-5p, hsa-miR-4786-5p, hsa-miR-6776-5p, hsa-miR-15b-5p, hsa-miR-1205, hsa-miR-4478, hsa-miR-5579-5p,
hsa-miR-412-3p, hsa-miR-4533, hsa-miR-6515-3p, hsa-miR-301b-3p, hsa-miR-23b-3p, hsa-miR-877-5p, hsa-miR-4770, hsa-miR-1298-5p, hsa-miR-1199-3p, hsa-miR-6778-5p, hsa-miR-22-3p, hsa-miR-503-5p, hsa-miR-6128, hsa-miR-4731-5p, hsa-miR-4640-3p, hsa-miR-4427, hsa-miR-183-5p, hsa-miR-4755-5p, hsa-miR-320a-3p, hsa-miR-4488, hsa-miR-27a-5p, hsa-miR-6796-5p, hsa-miR-5590-5p, hsa-miR-582-5p, hsa-miR-2113,
hsa-miR-5194, hsa-miR-675-5p, hsa-miR-20b-5p, hsa-let-7b-5p, hsa-miR-5586-5p, hsa-miR-3191-3p, hsa-miR-608, hsa-miR-6793-5p, hsa-miR-186-5p, hsa-miR-8085, hsa-miR-3678-3p, hsa-miR-1912-3p, hsa-miR-182-3p, hsa-let-7c-3p, hsa-miR-6079, hsa-miR-6753-5p, hsa-miR-6825-5p, hsa-miR-148a-5p, hsa-miR-143-5p, hsa-miR-6783-3p, hsa-miR-1207-5p, hsa-miR-3190-5p, hsa-miR-3116, hsa-miR-502-3p, hsa-miR-149-5p,
hsa-miR-3978, hsa-miR-1183, hsa-miR-486-3p, hsa-miR-6840-3p, hsa-miR-5192, hsa-miR-520e-3p, hsa-miR-190a-3p, hsa-miR-8068, hsa-miR-4708-3p, hsa-miR-1291, hsa-miR-5093, hsa-miR-7110-5p, hsa-miR-3183, hsa-miR-1250-3p, hsa-miR-548ap-3p, hsa-let-7i-5p, hsa-miR-5685, hsa-miR-520b-3p, hsa-miR-202-3p, hsa-miR-128-2-5p, hsa-miR-518c-5p, hsa-miR-1301-3p, hsa-miR-564, hsa-miR-4524b-3p, hsa-miR-2355-3p,
hsa-miR-888-5p, hsa-miR-6716-3p, hsa-miR-541-3p, hsa-miR-558, hsa-miR-5087, hsa-miR-5582-5p, hsa-miR-6809-5p, hsa-miR-6127, hsa-miR-3202, hsa-miR-8485, hsa-let-7d-5p, hsa-miR-3137, hsa-miR-377-5p, hsa-miR-744-5p, hsa-miR-6511a-5p, hsa-miR-107, hsa-miR-520h, hsa-miR-4723-3p, hsa-miR-216a-5p, hsa-miR-342-3p, hsa-miR-92a-2-5p, hsa-miR-149-3p, hsa-miR-3065-5p, hsa-miR-6760-5p, hsa-miR-3140-5p,
hsa-miR-4257, hsa-miR-508-3p, hsa-miR-500b-3p, hsa-miR-6883-5p, hsa-miR-595, hsa-miR-1266-5p, hsa-miR-1292-3p, hsa-miR-6781-5p, hsa-miR-570-3p, hsa-miR-6895-5p, hsa-miR-6732-5p, hsa-miR-548ah-5p, hsa-miR-340-5p, hsa-miR-6768-5p, hsa-miR-3622a-5p, hsa-miR-25-5p, hsa-miR-5688, hsa-miR-4700-3p, hsa-miR-520d-3p, hsa-miR-5692a, hsa-miR-31-5p, hsa-miR-6837-5p, hsa-miR-199b-3p, hsa-miR-548am-3p, hsa-miR-6746-5p,
hsa-miR-381-5p, hsa-miR-143-3p, hsa-miR-6884-5p, hsa-miR-511-3p, hsa-miR-4534, hsa-miR-6802-3p, hsa-miR-3942-5p, hsa-miR-4723-5p, hsa-miR-3664-3p, hsa-miR-548g-5p, hsa-miR-4739, hsa-miR-214-5p, hsa-miR-4649-3p, hsa-miR-548ax, hsa-miR-8082, hsa-miR-4697-5p, hsa-miR-5589-5p, hsa-miR-3158-5p, hsa-miR-1233-5p, hsa-miR-301a-3p, hsa-miR-34a-5p, hsa-miR-4297, hsa-miR-4493, hsa-miR-4418, hsa-miR-4437,
hsa-miR-1184, hsa-miR-495-5p, hsa-miR-299-5p, hsa-miR-330-5p, hsa-miR-1277-5p, hsa-miR-6499-3p, hsa-miR-625-5p, hsa-miR-7152-5p, hsa-miR-7-1-3p, hsa-miR-4441, hsa-miR-3148, hsa-miR-92a-3p, hsa-miR-4766-5p, hsa-miR-4517, hsa-miR-1285-3p, hsa-miR-450a-2-3p, hsa-let-7g-5p, hsa-miR-6756-5p, hsa-miR-1262, hsa-miR-548x-5p, hsa-miR-122-5p, hsa-let-7e-5p, hsa-miR-3666, hsa-miR-3920, hsa-miR-873-3p,
hsa-miR-876-5p, hsa-miR-4267, hsa-miR-1253, hsa-miR-6752-5p, hsa-miR-6742-5p, hsa-miR-205-5p, hsa-miR-6720-5p, hsa-miR-106a-3p, hsa-miR-196a-3p, hsa-miR-411-3p, hsa-miR-7-2-3p, hsa-miR-1-3p, hsa-miR-615-3p, hsa-miR-4487, hsa-miR-6818-3p, hsa-miR-7843-5p, hsa-miR-4684-3p, hsa-miR-423-3p, hsa-miR-548f-5p, hsa-miR-4466, hsa-miR-4756-3p, hsa-miR-6831-5p, hsa-miR-130a-3p, hsa-miR-6721-5p, hsa-miR-875-3p,
hsa-miR-4635, hsa-miR-4796-3p, hsa-miR-203a-3p, hsa-miR-1236-3p, hsa-miR-26b-5p, hsa-miR-6859-3p, hsa-miR-6864-3p, hsa-miR-5583-3p, hsa-miR-767-5p, hsa-miR-485-5p, hsa-miR-3924, hsa-miR-1909-3p, hsa-miR-6514-3p, hsa-miR-218-5p, hsa-miR-1275, hsa-miR-516a-5p, hsa-miR-380-3p, hsa-miR-6727-5p, hsa-miR-6817-3p, hsa-miR-4500, hsa-miR-5196-3p, hsa-miR-1908-5p, hsa-miR-9500, hsa-miR-16-2-3p, hsa-miR-873-5p,
hsa-miR-6799-5p, hsa-miR-6847-3p, hsa-miR-6807-5p, hsa-miR-4451, hsa-miR-10b-3p, hsa-miR-659-3p, hsa-miR-6879-5p, hsa-miR-569, hsa-miR-6894-3p, hsa-miR-17-3p, hsa-miR-6846-5p, hsa-miR-3133, hsa-miR-6777-5p, hsa-miR-1914-3p, hsa-miR-346, hsa-miR-548aw, hsa-miR-2467-3p, hsa-miR-6736-5p, hsa-miR-6876-5p, hsa-miR-6893-3p, hsa-miR-4789-5p, hsa-miR-548t-5p, hsa-miR-5739, hsa-miR-6845-3p, hsa-miR-3121-3p,
hsa-miR-150-5p, hsa-miR-548n, hsa-miR-6801-5p, hsa-miR-3620-5p, hsa-miR-633, hsa-miR-6873-3p, hsa-miR-4675, hsa-miR-658, hsa-miR-7160-5p, hsa-miR-519b-3p, hsa-miR-5697, hsa-miR-4652-3p, hsa-miR-7156-3p, hsa-miR-4323, hsa-miR-1257, hsa-miR-5189-5p, hsa-miR-6810-5p, hsa-miR-5580-3p, hsa-miR-1228-3p, hsa-miR-7977, hsa-miR-6860, hsa-miR-1249-5p, hsa-miR-4746-3p, hsa-miR-512-3p, hsa-miR-6895-3p,
hsa-miR-200b-5p, hsa-miR-6766-5p, hsa-miR-520c-3p, hsa-miR-130b-5p, hsa-miR-6851-3p, hsa-miR-5580-5p, hsa-miR-4433a-3p, hsa-miR-6771-3p, hsa-miR-4501, hsa-miR-491-5p, hsa-miR-561-3p, hsa-miR-6870-5p, hsa-miR-302c-3p, hsa-miR-4447, hsa-miR-378g, hsa-miR-548x-3p, hsa-miR-5584-5p, hsa-miR-548ah-3p, hsa-miR-3973, hsa-miR-6842-5p, hsa-miR-5590-3p, hsa-miR-6882-3p, hsa-miR-3144-5p, hsa-miR-3152-5p, hsa-miR-7154-3p,
hsa-miR-1227-3p, hsa-miR-6754-5p, hsa-miR-4774-3p, hsa-miR-561-5p, hsa-miR-4472, hsa-miR-762, hsa-miR-4652-5p, hsa-miR-526b-3p, hsa-miR-4284, hsa-miR-548aj-5p, hsa-miR-936, hsa-miR-6500-3p, hsa-miR-4430, hsa-miR-195-5p, hsa-miR-4740-3p, hsa-miR-6852-5p, hsa-miR-6894-5p, hsa-miR-6800-3p, hsa-miR-4722-5p, hsa-miR-4252, hsa-miR-7110-3p, hsa-miR-612, hsa-miR-6734-3p, hsa-miR-484, hsa-miR-6499-5p,
hsa-miR-7851-3p, hsa-miR-1237-5p, hsa-miR-3613-3p, hsa-miR-30d-5p, hsa-miR-9-5p, hsa-miR-3927-3p
